Organism: Canis lupus familiaris
Source: Gene Ontology annotations
Aspect: molecular function
Further genes annotated only to more specific terms: 1715
Evidence codes: IBA biological aspect of ancestor; IEA electronic annotation

Genes annotated directly (2):
- AADACL2 (arylacetamide deacetylase like 2): enables, IEA; IBA
- AADACL3 (arylacetamide deacetylase like 3): enables, IEA; IBA

Genes annotated directly: enables, IEA (461):
A0A8I3N0Q9, A0A8I3N5V7, A0A8I3NNM4, A0A8I3PNI8, A0A8I3PXN5, A0A8I3PZN5, A0A8I3Q8G3, A0A8I3RRI7, A0A8I3RUZ1, AADAC, AADACL4, ABHD14A, ABHD14B, ABHD4, ACHE, ACMSD, ACP5, ACP7, ACR, ACYP1, ACYP2, ADAT2, ADPRM, AFMID, AGA,
AICDA, AMDHD1, AMDHD2, APMAP, APOBEC1, APOBEC3Z1, APOBEC3Z3, ASCC3, ASRGL1, ATRX, ATXN3, BLM, BRIP1, BTAF1, BTD, C1R, C1RL, C1S, C2, CAD, CAPN1, CAPN10, CAPN11, CAPN12, CAPN13,
CAPN14, CAPN15, CAPN2, CAPN3, CAPN5, CAPN7, CAPN8, CAPN9, CDA, CDADC1, CDC14A, CDC14B, CDKN3, CFB, CFD, CFI, CHD1, CHD2, CHD3, CHD4, CHD5, CHD6, CHD7, CHD8, CHD9,
CMBL, CNDP1, CNDP2, CORIN, CRMP1, CTRB2, CTRL, CTSD, CTSG, DAGLA, DBR1, DCP2, DCPS, DCTD, DDX1, DDX10, DDX11, DDX17, DDX18, DDX19B, DDX20, DDX21, DDX23, DDX24, DDX25,
DDX27, DDX28, DDX31, DDX39A, DDX3X, DDX41, DDX42, DDX43, DDX46, DDX47, DDX49, DDX5, DDX50, DDX51, DDX52, DDX54, DDX55, DDX56, DDX59, DDX6, DDX60, DFFB, DHX15, DHX16, DHX29,
DHX30, DHX32, DHX33, DHX34, DHX35, DHX36, DHX38, DHX40, DHX57, DHX58, DHX8, DHX9, DICER1, DNA2, DNAJC6, DPYS, DPYSL2, DPYSL3, DPYSL4, DPYSL5, DUSP1, DUSP10, DUSP11, DUSP12, DUSP13B,
DUSP14, DUSP15, DUSP16, DUSP18, DUSP19, DUSP2, DUSP21, DUSP22, DUSP23, DUSP26, DUSP29, DUSP3, DUSP4, DUSP5, DUSP6, DUSP8, DUSP9, EIF4A1, EIF4A2, EIF4A3, ELANE, ENDOD1, ENDOG, ENPP1, ENPP2,
ENPP3, ENTPD1, ENTPD2, ENTPD3, ENTPD4, ENTPD5, ENTPD6, ENTPD7, ENTPD8, EP400, EPM2A, ERCC2, ERCC3, ERCC6, ERCC6L, ERCC6L2, EXOG, F10, F11, F12, F2, F7, F9, FANCM, FBH1,
GAK, GBA1, GDA, GGH, GIN1, GLB1, GNPDA1, GNPDA2, GZMA, GZMB, GZMK, HABP2, HELLS, HEXB, HFM1, HGFAC, HLTF, HPN, IDI1, IFIH1, INO80, JOSD1, KLK10, KLK11, KLK12,
KLK13, KLK14, KLK15A, KLK5, KLK7, KLK8, KLK9, KLKB1, LIPE, LOC100683481, LOC100684662, LOC102151298, LOC102151714, LOC119868757, LOC119879134, LOC119881487, LOC119881700, LOC475521, LOC476356, LOC478196, LOC478220, LOC479071, LOC480492, LOC482172, LOC482175,
LOC487083, LOC606856, LOC609323, LTF, LYPLA2, LYPLAL1, LYZF2, MASP1, MASP2, MPPE1, MPPED1, MPPED2, MRE11, MTREX, MUTYH, NADSYN1, NANP, NCEH1, NDST1, NDST2, NDST3, NDST4, NEIL2, NIT1, NIT2,
NOTUM, NT5E, NUDT1, NUDT12, NUDT13, NUDT15, NUDT16, NUDT17, NUDT18, NUDT19, NUDT2, NUDT21, NUDT22, NUDT3, NUDT4, NUDT5, NUDT6, NUDT7, NUDT8, NUDT9, NYNRIN, OPLAH, OTUB1, OTUB2, OVCH2,
PLA2G4A, PLA2G4B, PLA2G4D, PLA2G4E, PLA2G4F, PLA2G6, PLAT, PLAU, PLCB1, PLCB2, PLCB3, PLCB4, PLCD1, PLCD3, PLCD4, PLCE1, PLCG1, PLCG2, PLCH1, PLCH2, PLCL1, PLCL2, PLCXD3, PLCZ1, PLPP6,
PM20D1, PM20D2, PNPLA1, PNPLA2, PNPLA3, PNPLA4, PNPLA5, PNPLA6, PNPLA7, PNPLA8, POLQ, PPEF1, PPEF2, PPP1CA, PPP1CB, PPP1CC, PPP2CA, PPP2CB, PPP3CA, PPP3CB, PPP3CC, PPP4C, PPP5C, PPP6C, PRSS12,
PRSS2, PRSS22, PRSS27, PRSS32, PRSS33, PRSS36, PRSS38, PRSS48, PRSS50, PRSS51, PRSS53, PRSS55, PRSS56, PRSS57, PRSS59, PRSS8, PTPDC1, PTPMT1, PTPN1, PTPN11, PTPN12, PTPN13, PTPN14, PTPN2, PTPN20,
PTPN21, PTPN22, PTPN23, PTPN3, PTPN4, PTPN5, PTPN6, PTPN7, PTPN9, PTPRA, PTPRB, PTPRC, PTPRD, PTPRE, PTPRF, PTPRG, PTPRH, PTPRJ, PTPRK, PTPRM, PTPRN, PTPRO, PTPRQ, PTPRR, PTPRS,
PTPRT, PTPRU, PTPRV, PTPRZ1, RAD54B, RAD54L, RAD54L2, RBBP9, RECQL, RECQL4, RECQL5, RIDA, RNASEH1, RNGTT, RNPEP, RTEL1, SMARCA1, SMARCA2, SMARCA4, SMARCA5, SMARCAD1, SMARCAL1, SMPD1, SMPDL3A, SMPDL3B,
SNRNP200, SRCAP, SSH1, SSH2, SSH3, TASP1, TDRD9, TMEM62, TMEM86A, TMEM86B, TMPPE, TMPRSS11A, TMPRSS11D, TMPRSS11F, TMPRSS11G, TMPRSS12, TMPRSS13, TMPRSS15, TMPRSS2, TMPRSS3, TMPRSS4, TMPRSS5, TMPRSS6, TMPRSS7, TMPRSS9,
TNS1, TNS2, TNS3, TTF2, TWNK, UPB1, UPF1, VCP, WRN, YTHDC2, ZRANB3

Genes annotated directly: enables, IBA (9):
A0A8I3MHN8, A0A8I3MKR6, A0A8I3NMM1, ADTRP, EPHX3, EPHX4, HINT2, LOC100684571, SERHL2

GO term: hydrolase activity
Catalysis of the hydrolysis of various bonds, e.g. C-O, C-N, C-C, phosphoric anhydride bonds, etc.
Identifier: GO:0016787
Parent terms: is a catalytic activity
Child terms with annotated genes: peptidase activity (573); hydrolase activity, acting on ester bonds (630); hydrolase activity, acting on glycosyl bonds (115); hydrolase activity, acting on ether bonds (8); hydrolase activity, acting on carbon-nitrogen (but not peptide) bonds (111); hydrolase activity, acting on acid anhydrides (696); hydrolase activity, acting on carbon-carbon bonds (3); hydrolase activity, acting on phosphorus-nitrogen bonds (2); hydrolase activity, acting on sulfur-nitrogen bonds (1); serine hydrolase activity (179); protein-phosphatidylethanolamide deconjugating activity (4); hydrolase activity, acting on carbon-sulfur bonds (2); cytosine C-5 DNA demethylase activity (1); palmitoyl hydrolase activity (14)
